Gene set: heterocycle biosynthetic process (GO:0018130)
Species: Caenorhabditis elegans
Database: WormEnrichr library GO Biological Process 2018
Set type: genes annotated to a Gene Ontology biological process

Genes (15):
lias-1, lin-46, moc-1, moc-3, moc-5, moc-6, nmrk-1, wht-1, wht-2, wht-3, wht-4, wht-5, wht-6, wht-7, wht-8
